microRNA set: purine nucleotide metabolic process (GO:0006163)
Species: Mus musculus
Database: miEAA, GO Annotations indirect mature

microRNAs (10):
mmu-miR-3085-3p mmu-miR-3064-5p mmu-miR-124-3p mmu-miR-9-5p mmu-miR-5125 mmu-miR-190a-5p mmu-miR-3110-5p mmu-miR-653-5p mmu-miR-149-5p mmu-miR-1896
